# MMV665901

Organism: Homo sapiens
Source: Probes & Drugs

Targets (6):
- MAPK1 (mitogen-activated protein kinase 1): biochemical pActivity 4.5
- MAPT (microtubule associated protein tau): biochemical pActivity 4.85
- LEF: biochemical pActivity 4.9
- AMPC: biochemical pActivity 4.0
- HSD17B10 (hydroxysteroid 17-beta dehydrogenase 10): biochemical pActivity 4.8
- TSHR (thyroid stimulating hormone receptor): biochemical pActivity 4.6
